# coactivators

Organism: Homo sapiens
Source: Harmonizome dataset GeneRIF Biological Term Annotations
Set type: biological term
Association: gene-biological term associations from literature-supported statements describing functions of genes
Measurement: association by literature curation

Genes (101):
CCND1, NCOA3, PAX6, APBA1, FSTL3, CRTC1, TGFB1, APOA1, SOX9, ROCK1, PRMT1, APBA3, RARA, CYP19A1, TNIP1, NFKB1, KRT13, CYP1A2, YY1AP1, PARD6B, JUN, PGR, NCOA1, NR1H3, CXCL12,
TP53, EP300, APBA2, IRF7, KLK3, STAT3, NR1I3, ATAD2, ESR1, SMARCA4, STK11, APLP1, RORC, KLF4, MMP9, VDR, NKX3-1, NR3C1, THRB, WBP2, GSK3A, SP1, ESRRA, RXRA, MEIS1,
CYP1A1, MED1, MAPK3, UBE2I, ANAPC1, CREB1, NCOA7, HDAC3, PML, CRTC2, SFTPB, CREBBP, KANK2, RELA, PPARGC1B, MYC, CTNNB1, NCOR1, NFKBIA, AR, CYP11B2, GSK3B, NCOR2, KAT2B, TRIM32,
NR1H2, HIF1A, RB1, PIAS1, YAP1, SERPINE1, ACTN4, FLII, NBN, HNF4A, MAGEA11, TLE4, RUNX1, WWTR1, PLAGL1, TGS1, PPARGC1A, ESR2, SPI1, PPRC1, CYP2C9, MLLT10, CARD11, DDX5, THRSP,
NCOA2
